Disease: Infantile-onset X-linked spinal muscular atrophy
Species: Homo sapiens
Database: Orphanet rare diseases and associated genes
Description: A rare form of spinal muscular atrophy characterized by the neonatal onset of severe hypotonia, areflexia, profound weakness, multiple congenital contractures, facial dysmorphic features (myopathic face with open, tent-shaped mouth), cryptorchidism, and mild skeletal abnormalities (i.e. kyphosis, scoliosis), that is often preceded by polyhydramnios and reduced fetal movements in utero and followed by bone fractures shortly after birth. Muscle weakness is progressive and chest muscle involvement eventually leads to ventilatory insufficiency and respiratory failure.
Identifier: ORPHA:1145
Parent terms: is a Arthrogryposis multiplex congenita; is a X-linked distal hereditary motor neuropathy

Associated genes (1):
- UBA1 (ubiquitin like modifier activating enzyme 1): disease-causing germline mutation(s) (loss of function), PMID:18179898
